Organism: Homo sapiens
Source: ChEA3 tissue library, urinary
Content: genes co-expressed with the factor in samples of this tissue

Co-expressed genes (300):
PCM1, RFX3, CASD1, TIA1, TCF12, FNDC3A, ZNF84, ZDHHC17, ZMYM2, SP3, DPY19L3, ARID2, SESN3, PIK3C3, POLI, TNKS, PTPRG, LRP6, PTAR1, ZBTB10, ZNF627, ZNF260, MAP3K1, TP53BP1, FRAS1,
PIK3C2A, MLH3, ZFYVE16, ETNK1, ARHGAP5, PPP1R9A, POLR2M, PPM1A, FAM117B, SF3B1, ZNF12, DMTF1, SEMA3D, KIDINS220, MIB1, ERBIN, SPRED1, MGA, N4BP2, PYGO1, TJP1, FREM1, ZNF594, QKI, APPBP2,
MBTD1, SENP6, RBM39, MKLN1, LATS1, PDS5B, ZNF776, FBXL4, PIKFYVE, TOGARAM1, NHLRC2, ERBB4, AKAP11, PANK3, MED23, JMJD1C, ZBTB34, CSRNP3, ZNF704, DOP1A, SNX13, PCDH18, PHF3, KLF12, MEX3C,
RNF38, ATG2B, SOCS6, DICER1, ZNF510, ZNF106, RNF144A, SOS2, OPCML, CBX5, HECTD1, AQR, ZNF181, RAB11FIP2, AFDN, SP4, DNMT3A, ZNF354C, RALGAPA1, ATF7IP, DDX6, VEZF1, ZC3H11A, TSC1, ZNF292,
ZBTB44, FAT4, ZNF780B, PAN3, DMXL1, UBR1, SCUBE3, JMY, ZFP62, TRIB2, IL17RD, ZNF254, NSD1, PCNX1, ICE2, CTDSPL2, APC, ATRNL1, UTRN, HELZ, SPIN1, ZNF772, ZNF248, NCOA2, PAFAH1B1,
ADGRL2, CDH11, PHIP, PCF11, PCMTD2, SUPT20H, ARB2A, ZNF134, PTPN13, MECOM, RC3H2, ZNF770, ZNF532, CCNT2, KLHDC10, MYO9A, TTC17, NOTCH2, DOK6, SECISBP2L, ZNF418, SLF2, KLHL9, CHD9, EPHA4,
BPTF, ZIK1, PIAS1, KLHL24, FZD3, CMTR2, SCAF11, ZNF253, RABGAP1, LAMA1, ZNF300, ALMS1, ARPP19, EPC2, LIFR, BCL2, SPTLC2, PELI2, ZNF644, KDM3B, EPM2AIP1, KDM5A, MON2, CREBZF, VPS54,
SMAD9, ZNF334, USP34, FLRT2, HP1BP3, PRP4K, ADGRL3, ZBTB37, SETBP1, SMCHD1, LGR4, ZNF33A, NREP, ROBO2, MIER3, ZNF407, AFF4, ZFP14, HEPH, PALS1, C2CD5, ZFX, INTS6L, SPATA13, OGA,
ALG10B, CACHD1, ZMYND11, SETX, TRIP11, FMN1, CARMIL1, PLAG1, ERCC6L2, OGT, CTNNB1, SCAF8, REST, GPC3, DSEL, UBE3A, PUM2, DACH1, GARRE1, FAN1, MAGI2, ADGRA3, SMARCAD1, FZD4, UBE4A,
GPC6, CLK4, FREM2, ZBTB26, SMAD5, MARCHF6, EFHC2, SETD2, SOS1, SIPA1L1, ZNF606, HNRNPLL, ZFP28, SS18, MED13L, CHD6, KANSL1L, DACH2, FBXO38, NBAS, NEBL, ZEB2, TBCK, WDFY3, PIAS2,
REV3L, ZFP3, HMCN1, MAP2K4, PTGR3, ADAMTS16, ZNF558, RAP2A, UBR2, JAG1, ZDHHC21, BTBD7, MAP4K3, STAG1, EML4, BMPR2, COG3, KIAA0753, THOC1, FHIP2A, GPCPD1, HERC1, ZNF43, MBD5, BIRC6,
ABI2, ZNF189, FERMT2, SULT1E1, UBXN2B, UHRF2, IGF1R, KAT6A, ZNF10, BLTP1, TENM4, FBN2, HBP1, PBRM1, PEG3, MLLT10, INPP5F, BMPR1A, ADD3, TPP2, C9orf72, NAA16, ZBTB1, EDNRA, ATP8A1

Transcription factor: SMAD4 (SMAD family member 4)
